response to acidic pH
Arabidopsis thaliana, Gene Ontology annotations

Any process that results in a change in state or activity of a cell or an organism (in terms of movement, secretion, enzyme production, gene expression, etc.) as a result of a pH stimulus with pH < 7. pH is a measure of the acidity or basicity of an aqueous solution.

Identifier: GO:0010447
Parent terms: is a response to pH
Aspect: biological process
Evidence codes: IEA electronic annotation; IEP expression pattern; IMP mutant phenotype

Genes annotated directly (8):
- NAXT1 (nitrate excretion transporter1): acts upstream of or within, IMP PMID:17993627
- AT3G12900 (2-oxoglutarate (2OG) and Fe(II)-dependent oxygenase superfamily protein): involved in, IEP PMID:38016103; IEA
- AT5G22890 (C2H2 and C2HC zinc fingers superfamily protein): involved in, IMP PMID:23935008; IEA
- AT3G13610 (2-oxoglutarate (2OG) and Fe(II)-dependent oxygenase superfamily protein): involved in, IEP PMID:38016103; IEA
- AT5G12270 (2-oxoglutarate (2OG) and Fe(II)-dependent oxygenase superfamily protein): involved in, IEA
- AT1G55290 (2-oxoglutarate (2OG) and Fe(II)-dependent oxygenase superfamily protein): involved in, IEA
- MYB72 (myb domain protein 72): involved in, IEP PMID:38016103
- STOP1 (C2H2 and C2HC zinc fingers superfamily protein): acts upstream of or within, IMP PMID:17535918 | involved in, IMP PMID:23935008; IEA
